Organism: Danio rerio
Source: Alliance of Genome Resources curated wild-type expression
Aspect: zebrafish anatomy

Genes expressed here (41):
- sox19a (SRY-box transcription factor 19a): (Gastrula:Shield, RNA in situ) PMID:16408288
- chrd (chordin): (Gastrula:Shield, RNA in situ) PMID:9441687
- sfrp1a (secreted frizzled-related protein 1a): (Gastrula:Shield, RNA in situ) PMID:16854974
- coro2aa (coronin 2Aa): (Gastrula:Shield, RNA in situ); (Gastrula:75%-epiboly, RNA in situ); 4 more
- gata3 (GATA binding protein 3): (Gastrula:Shield, RNA in situ); (Gastrula:Germ-ring, RNA in situ); 4 more
- sox3 (SRY-box transcription factor 3): (Gastrula:50%-epiboly, RNA in situ) PMID:17183467; (Gastrula:Shield, RNA in situ) PMID:16408288; 1 more
- inka1a (inka box actin regulator 1a): (Gastrula:Shield, RNA in situ) PMID:17314132
- prdm1a (PR domain containing 1a, with ZNF domain): (Gastrula:Germ-ring, RNA in situ); (Gastrula:50%-epiboly, RNA in situ); 4 more
- tfap2a (transcription factor AP-2 alpha): (Gastrula:90%-epiboly, RNA in situ); (Gastrula:Shield, RNA in situ); 5 more
- dlx3b (distal-less homeobox 3b): (Gastrula:Shield, RNA in situ) PMID:17215296; (Gastrula:Shield, RNA in situ) PMID:23665173
- rarga (retinoic acid receptor gamma a): (Gastrula:90%-epiboly, RNA in situ); (Gastrula:75%-epiboly, RNA in situ); 4 more
- lhx5 (LIM homeobox 5): (Gastrula:Shield, RNA in situ) PMID:16854974
- klf2b (KLF transcription factor 2b): (Gastrula:Germ-ring, RNA in situ); (Gastrula:Shield, RNA in situ); 6 more
- zic3 (zic family member 3 heterotaxy 1 (odd-paired homolog, Drosophila)): (Gastrula:Shield, RNA in situ) PMID:11748837
- fmo5 (flavin containing dimethylaniline monoxygenase 5): (Gastrula:Germ-ring, RNA in situ); (Gastrula:50%-epiboly, RNA in situ); 4 more
- zic2b (zic family member 2 (odd-paired homolog, Drosophila) b): (Gastrula:50%-epiboly, RNA in situ) PMID:17183467
- id3 (inhibitor of DNA binding 3): (Gastrula:75%-epiboly, RNA in situ); (Gastrula:Bud, RNA in situ); 4 more
- rasl11b (RAS-like, family 11, member B): (Gastrula:Shield, RNA in situ) PMID:18197245
- smad7 (SMAD family member 7): (Gastrula:Bud, RNA in situ); (Gastrula:90%-epiboly, RNA in situ); 4 more
- id1 (inhibitor of DNA binding 1, HLH protein): (Gastrula:Germ-ring, RNA in situ); (Gastrula:75%-epiboly, RNA in situ); 4 more
- nkx2.2b (NK2 homeobox 2b): (Gastrula:Shield, RNA in situ) PMID:15582776
- bmp2b (bone morphogenetic protein 2b): (Gastrula:75%-epiboly, RNA in situ); (Gastrula:90%-epiboly, RNA in situ); 5 more
- rgcc (regulator of cell cycle): (Gastrula:75%-epiboly, RNA in situ); (Gastrula:Bud, RNA in situ); 4 more
- parp16 (poly (ADP-ribose) polymerase family, member 16): (Gastrula:Shield, RNA in situ); (Gastrula:75%-epiboly, RNA in situ); 4 more
- gata2a (GATA binding protein 2a): (Gastrula:Shield, RNA in situ) PMID:18515656; (Gastrula:Shield, RNA in situ) PMID:18572157; 9 more
- crabp2a (cellular retinoic acid binding protein 2, a): (Gastrula:90%-epiboly, RNA in situ); (Gastrula:Germ-ring, RNA in situ); 4 more
- foxi1 (forkhead box i1): (Blastula:30%-epiboly, RNA in situ) PMID:25371059; (Gastrula:Shield, RNA in situ) PMID:28887217; 14 more
- sox2 (SRY-box transcription factor 2): (Gastrula:50%-epiboly, RNA in situ) PMID:17183467; (Gastrula:Shield, RNA in situ) PMID:16408288; 1 more
- xbp1 (X-box binding protein 1): (Gastrula:50%-epiboly, RNA in situ); (Gastrula:Bud, RNA in situ); 4 more
- bmp4 (bone morphogenetic protein 4): (Gastrula:Shield, RNA in situ) PMID:16019189
- arrdc1a (arrestin domain containing 1a): (Gastrula:Germ-ring, RNA in situ); (Gastrula:50%-epiboly, RNA in situ); 4 more
- sb:eu1555 (sb:eu1555): (Gastrula:Bud, RNA in situ); (Gastrula:Germ-ring, RNA in situ); 4 more
- bmper (BMP binding endothelial regulator): (Gastrula:Germ-ring, RNA in situ) PMID:19007769
- kctd15a (potassium channel tetramerization domain containing 15a): (Gastrula:50%-epiboly, RNA in situ); (Gastrula:75%-epiboly, RNA in situ); 4 more
- nadka (NAD kinase a): (Gastrula:50%-epiboly, RNA in situ); (Gastrula:Shield, RNA in situ); 4 more
- pnx (posterior neuron-specific homeobox): (Gastrula:50%-epiboly, RNA in situ) PMID:12642490; (Gastrula:Shield, RNA in situ) PMID:12642490
- vgll4l (vestigial like 4 like): (Gastrula:Germ-ring, RNA in situ); (Gastrula:Bud, RNA in situ); 4 more
- dnmt3bb.1 (DNA methyltransferase 3 beta, tandem duplicate b.1): (Gastrula:Shield, RNA in situ); (Gastrula:Germ-ring, RNA in situ); 4 more
- tfap2c (transcription factor AP-2 gamma (activating enhancer binding protein 2 gamma)): (Gastrula:Shield, RNA in situ) PMID:17258188
- sox19b (SRY-box transcription factor 19b): (Gastrula:50%-epiboly, RNA in situ) PMID:17183467; (Gastrula:Shield, RNA in situ) PMID:16408288; 1 more
- tp63 (tumor protein p63): (Gastrula:Shield, RNA in situ) PMID:18515656

Structure: presumptive ectoderm
Presumptive structure at the animal poll of the blastula that will develop into ectoderm via the epiblast. Determined by fate mapping.
Identifier: ZFA:0001376
Synonyms: presumptive epidermis
Parent terms: is a presumptive structure
